Organism: Drosophila melanogaster
Source: Alliance of Genome Resources disease annotations
Evidence codes: IEA electronic annotation

Associated genes (1):
- para (paralytic): implicated via orthology, IEA based on SCN2A (Hsa)

Disease: episodic ataxia type 9
An episodic ataxia that is characterized by onset of ataxic episodes in the first years of life that has material basis in heterozygous mutation in the SCN2A gene on chromosome 2q23.
Identifier: DOID:0060965
Synonyms: EA9
Parent terms: is a autosomal dominant disease; is a episodic ataxia
